negative regulation of cardiac muscle hypertrophy (GO:0010614)
Homo sapiens, miEAA, GO Annotations mature

microRNAs (4):
- hsa-miR-1-3p
- hsa-miR-145-5p
- hsa-miR-133a-3p
- hsa-miR-21-5p
